Organism: Homo sapiens
Source: Harmonizome dataset Reactome Pathways 2024
Set type: pathway
Association: protein-pathway associations from curated pathways
Measurement: association by literature curation

Genes (52):
- DSP (desmoplakin)
- CASP6 (caspase 6)
- MAPT (microtubule associated protein tau)
- SPTAN1 (spectrin alpha, non-erythrocytic 1)
- H1-0 (H1.0 linker histone)
- H1-2 (H1.2 linker histone, cluster member)
- ACIN1 (apoptotic chromatin condensation inducer 1)
- H1-1 (H1.1 linker histone, cluster member)
- APC (APC regulator of Wnt signaling pathway)
- DSG2 (desmoglein 2)
- BCAP31 (B cell receptor associated protein 31)
- GAS2 (growth arrest specific 2)
- TJP2 (tight junction protein 2)
- CASP3 (caspase 3)
- CASP8 (caspase 8)
- FNTA (farnesyltransferase, CAAX box, subunit alpha)
- HMGB1 (high mobility group box 1)
- PAK2 (p21 (RAC1) activated kinase 2)
- BIRC2 (baculoviral IAP repeat containing 2)
- DBNL (drebrin like)
- DSG3 (desmoglein 3)
- PRKCD (protein kinase C delta)
- BMX (BMX non-receptor tyrosine kinase)
- PRKCQ (protein kinase C theta)
- LMNB1 (lamin B1)
- H1-5 (H1.5 linker histone, cluster member)
- DFFB (DNA fragmentation factor subunit beta)
- OCLN (occludin)
- CTNNB1 (catenin beta 1)
- GSN (gelsolin)
- H1-3 (H1.3 linker histone, cluster member)
- ADD1 (adducin 1)
- DFFA (DNA fragmentation factor subunit alpha)
- SATB1 (SATB homeobox 1)
- KPNA1 (karyopherin subunit alpha 1)
- PTK2 (protein tyrosine kinase 2)
- CDH1 (cadherin 1)
- H1-4 (H1.4 linker histone, cluster member)
- PLEC (plectin)
- HMGB2 (high mobility group box 2)
- STK26 (serine/threonine kinase 26)
- DSG1 (desmoglein 1)
- TJP1 (tight junction protein 1)
- DNM1L (dynamin 1L)
- STK24 (serine/threonine kinase 24)
- VIM (vimentin)
- CASP7 (caspase 7)
- KPNB1 (karyopherin subunit beta 1)
- PKP1 (plakophilin 1)
- LMNA (lamin A/C)
- ROCK1 (Rho associated coiled-coil containing protein kinase 1)
- CLSPN (claspin)

Gene list: Apoptotic execution phase
Link: https://reactome.org/PathwayBrowser/#/R-HSA-75153
